Rheaume et al.Nat Commun.20, Retina
Mus musculus, CellMarker 2.0

Cell Ontology: CL:0000740
Papers: Single cell transcriptome profiling of retinal ganglion cells identifies cellular subtypes. Nature communications 2018 (PMID 30018341)
Tissue: Retina
Condition: normal

Marker genes (5):
- Vcan (versican): single-cell sequencing (PMID 30018341)
- Arhgef26 (Rho guanine nucleotide exchange factor 26): single-cell sequencing (PMID 30018341)
- Kcng1 (potassium voltage-gated channel, subfamily G, member 1): single-cell sequencing (PMID 30018341)
- Serpinb1b (serine (or cysteine) peptidase inhibitor, clade B, member 1b): single-cell sequencing (PMID 30018341)
- Kcns3 (potassium voltage-gated channel, delayed-rectifier, subfamily S, member 3): single-cell sequencing (PMID 30018341)
